Organism: Mus musculus
Source: Mouse Genome Informatics, Mammalian Phenotype annotations of single-gene genotypes

Genes whose perturbation gives this phenotype (8):
- Nkx2-9 (NK2 homeobox 9): Nkx2-9<tm1Jlck>/Nkx2-9<tm1Jlck> PMID:17079460
- Pou2af2 (POU domain, class 2, associating factor 2): Pou2af2<em1Crva>/Pou2af2<em1Crva> PMID:35576971
- Errfi1 (ERBB receptor feedback inhibitor 1): Errfi1<tm1.1Jwj>/Errfi1<tm1.1Jwj> PMID:19710174
- Cby1 (chibby family member 1, beta catenin antagonist): Cby1<tm1Ktkm>/Cby1<tm1Ktkm> PMID:19364920
- Gmnc (geminin coiled-coil domain containing): Gmnc<tm1.1Strc>/Gmnc<tm1.1Strc> PMID:26933123
- Stat6 (signal transducer and activator of transcription 6): Stat6<tm1Gru>/Stat6<tm1Gru> PMID:11839568
- Trp63 (transformation related protein 63): Trp63<tm1Fmc>/Trp63<tm1Fmc> PMID:15189821
- Hck (Hck proto-oncogene, Src family tyrosine kinase): Hck<tm1Ern>/Hck<tm1Ern> PMID:12208875

Further genes annotated to more specific terms (212):
Cav1, Dhcr7, E2f4, Atg101, Neurod1, Rab38, Egfr, Abca12, Enkd1, Copa, Hydin, Hps1, Cebpa, Cetn2, Hspa5, Tab1, Six1, Hoxa5, Dnaaf5, Ptges3, Lyz2, Bloc1s6, Ccn2, Robo1, Bbs1,
Rora, Fezf1, Lamp3, Emb, Gfy, Igf1, Fpr2, Pam, Afap1l2, Nkx2-1, Foxg1, Hnrnpa3, Itga3, H2bc21, Fstl1, cab, Hopx, Scgb3a1, Pura, Lhx4, Snx5, Cep290, Thbs1, Nos3, Phip,
Pax6, Foxj1, Drc1, Dsg3, Eda, Insm1, Wdr11, Spag17, Epas1, Crk, Cd163, Hpse, Vdac3, Lpo, Cxcr2, Tubb4b, Nabp2, Lipa, Mmp14, Sftpd, Tmem38b, Lyst, S1pr3, Golga2, Drc4,
Mns1, Lgals1, Ndst1, Pthlh, Vangl2, Fgfr2, Scgb1a1, Odad2, Sftpb, Fras1, Ebf2, Relb, Sec23b, Wnt7b, B3gnt2, Cfap54, Gsc, Cftr, Cckar, Dnah9, Pdcd6ip, Trps1, Rcn3, Gyg1, Gas2l2,
Spdef, Mapk6, Gpr4, 9030622O22Rik, Npc2, Edaradd, Ttc8, Chrna7, Zeb1, Ank3, Nedd4l, Dnai1, Dpp4, Hgsnat, Sftpc, Casp9, Gdf11, Ccno, Cldn18, Tekt2, Abca3, Dnaaf2, Gli3, Chd7, Cfap43,
Fst, Dlx5, Hesx1, Ace2, Clca1, Cdkn2c, Adamtsl2, Atp23, Dnaaf11, Kif19a, Nfib, Otx2, Il33, Cish, Chl1, Npy1r, Pdpn, Casp3, Mcrip1, Itgb4, Nubp1, Dnah5, Hbegf, Bbs2, Cdk13,
Cc2d2a, Hes1, Carns1, Adgrf5, Serpinb3a, Crh, Tacr1, Trip11, cb, Fgf10, Ulk4, Adam17, Tgfb3, Foxa2, Nr3c1, Tnfrsf11a, Gnptab, Gsx2, Gli2, Ascl1, Grem1, Celsr1, Npy2r, Lox, C3ar1,
Prdx6, Marveld2, Ifi27l2a, Sav1, Ak7, Rpl10a, Scgb3a2, Lrrk2, Hsd11b1, Runx3, Fbn1, Ttll1, Cnga2, Cited2, Mcidas, Hikeshi, Zmynd10, Aqp3, Or2b4, Nxnl2, Tfcp2l1, Atf5, Hoatz, Mkks, Tcf21,
Lmo7, Bbs4, Bid, Zfp423, Cyp1a2, Foxp3, Il4ra, Ano1, Crb3, Npc1, Wfdc2, Bmper

Phenotype: abnormal respiratory epithelium morphology
any structural anomaly of the pseudostratified ciliated epithelium that lines much of the conducting portion of the airway, including part of the nasal cavity and larynx, the trachea, and bronchi
Identifier: MP:0010942
Parent terms: is a abnormal respiratory system morphology
Child terms with annotated genes: abnormal respiratory mucosa morphology (33); abnormal tracheal ciliated epithelium morphology (21); abnormal lung epithelium morphology (105); abnormal olfactory epithelium morphology (48); respiratory epithelium hypertrophy (1); lung epithelium hyperplasia (2); abnormal respiratory motile cilium morphology (29); abnormal airway basal cell morphology (1)
